microRNA set: CSDC2
Species: Homo sapiens
Database: miEAA, miRTarBase mature

microRNAs (20):
- hsa-miR-1295b-5p
- hsa-miR-1912-3p
- hsa-miR-7847-3p
- hsa-miR-7160-3p
- hsa-miR-373-3p
- hsa-miR-3612
- hsa-miR-3918
- hsa-miR-6880-5p
- hsa-miR-4290
- hsa-miR-1324
- hsa-miR-1910-3p
- hsa-miR-4443
- hsa-miR-4524b-3p
- hsa-miR-218-5p
- hsa-miR-3166
- hsa-miR-6511a-5p
- hsa-miR-6134
- hsa-miR-650
- hsa-miR-4257
- hsa-miR-1827
